# 16643655-1300GenesList

Organism: Homo sapiens
Source: Harmonizome dataset GeneSigDB Published Gene Signatures
Set type: PubMedID
Association: gene-PubMedID associations by PubMedID of publication reporting gene signature
Measurement: association by data aggregation

Genes (1304):
GPT, ADGRG1, CCDC91, GATM, KIN, NDUFAF3, PSPH, RLN2, MYDGF, HM13, REPIN1, HOXC10, IL20RB, NARS2, DLK1, TRPS1, H2AC8, NSD3, FZD7, DCUN1D5, VDAC2, KRT15, APBB2, RAB3A, C1orf226,
H2BC3, SDC3, TLR5, TMEM139, H2BC17, TNNI3, MRPL14, ARHGDIB, AK5, CES2, TNNC2, RPA3, RANBP1, CHCHD2, PPP1R16A, TESK2, CRABP1, LGALS2, HPS3, POMC, HOXC13, NDRG2, CHI3L2, UCHL3, KRT13,
MXI1, BEX1, BAHCC1, PPHLN1, FZD9, SCML1, TBX1, DEF6, EIF4G3, UBL5, FAM3A, AQP5, TMEM101, PLOD1, IFI44, CNIH1, PFDN2, RAB39B, TARBP1, TFRC, POP4, SLC16A6, CHODL, PSD3, RNF135,
INPP4B, SERP2, COL11A2, CDK2, ANXA3, STAT1, ACOX2, ITPR1, IGKC, LAX1, BAG4, RIC8A, RTL6, PLEKHH3, ERBB2, GALNT14, PPFIA1, ATP6V1B2, NEBL, FAM111A, BCL2L14, COASY, CLU, IL34, CDKN3,
PPFIBP2, GGA1, DLX5, DDHD2, PTPRT, PDHA1, MIOS, GSE1, TOMM7, FAM241A, NDUFA7, C8orf44, SLC6A4, MYO10, KCNN4, RRAGD, NDUFB6, KLK8, CCN4, HSPA2, SAR1B, RAD51AP1, TOP1MT, ATAD2, ECSIT,
HINT1, RIT1, KIF16B, EEF1A2, PRKCI, ZNF706, CENPN, TAF6, ELAC1, TIMCC, SLC19A2, FAM174B, CNOT7, OPLAH, CNOT2, SNRPB2, BKGD, AURKA, RIGI, KRT10, KIF24, MND1, MORC2, EXO1, MTFR2,
CDK1, DQX1, VAMP8, PSMD12, RAD54L, MAGI3, DAP3, CNKSR3, RABEP1, TXN, FAM199X, SUMF1, SGCD, NDUFB1, DAZAP2, ZFHX4, TUBB3, ASPM, MRPL34, NDUFB5, MYBL2, DYRK4, FMC1, VSX1, CPSF3,
CRYBG1, CALHM6, RIBC2, PTPN7, KATNA1, BCAS1, SYT17, KLK5, SMO, TNNI2, TBC1D3F, MIEN1, MRPS21, CCL28, TRAF4, H3C3, CHMP2B, ZNF639, ADAMDEC1, ZNF432, TC2N, PCDHB2, EIF4EBP1, CMAS, OSBPL3,
ZNHIT3, SBSPON, SNORA11D, CALML4, RSU1, ACTL8, H3-3B, GART, TMEM135, CNOT10, TRIM17, NXPE3, TIPIN, DACH1, GTSF1, SDC1, CYP4X1, REEP6, ATAD5, FGF12, GSTM3, HMGB3, SORCS1, IL13RA1, UNC119B,
CHRDL2, ERLIN2, CDH3, PTHLH, CRYL1, GLCCI1, NTAQ1, ANAPC11, GPC2, ARNT2, ABCC11, CCND1, FYCO1, BRF2, CMTM6, N4BP2L2, ESRP1, RETREG1, NIPSNAP3A, NDUFB10, PYCR1, HSPA14, GSTP1, CALCOCO2, WDR6,
HSD17B2, FIG4, C3orf18, PLCXD1, HEXIM1, GTPBP4, KRT23, DDX60, SRI, CCL24, TYW1, NUDT6, ZNF688, LONP2, SERHL2, RTN4IP1, RNF43, ANKRD27, CKS1B, ACSS1, PAPSS2, PTPN4, GTPBP3, PRC1, CMTM7,
DNAJA4, MRPS17, LRBA, LDHB, EFNA4, BEST4, ADGRA3, GTF3A, TSTD1, CD4, SPAG5, SPAG16, AMFR, FTO, ELOVL5, DRC11, FOXA1, TMSB15A, SOBP, CRYZ, YIF1A, GPSM2, CENPA, AK2, TRIM6,
RERG, CYB5A, GPR160, UNC13D, LRP6, MFAP2, CXCL9, PRSS16, STC2, COMMD10, ANKRD22, PHAX, SLC39A6, LBR, SNRPD3, DHCR7, RBBP8, NFIA, ZNF577, NEURL1, ABCC3, INAVA, ZNF614, GALE, RPL26,
MAPK8IP2, RPS16, CTSA, GSTT2, NLRP6, TOP2A, PURB, TAF1B, SNORA13, PSMG3, PTGER3, MTA1, RAB34, PDCD4, AREG, HACL1, ZNF552, IFITM1, H2BC7, OSTF1, CCDC150, KPLCE, CAPN13, NARF, CIRBP,
ZG16B, MID1, CENPF, TBC1D14, PHYH, FOLR1, STX1A, ATL1, FUBP1, KMT2A, LRRC17, UTP18, S100A9, IGLJ3, ZCRB1, ATOX1, WASHC5, SFRP1, TK1, ABAT, CDH1, CMSS1, ACAT2, CTSS, RCAN3,
NDUFB2, FBL, PARD6A, ESF1, SEC11A, SLC1A2, PRAME, BTF3P11, CACNA1G, IMPA2, RPL23A, RFC4, MRPL15, AGAP3, FAHD1, BSDC1, CSK, LIMA1, ALG5, SLC18B1, NTN4, RTF2, GATA3, AIFM1, THAP12,
EN1, BIRC2, ENDOD1, KCTD15, NAT2, SEC11C, CD70, CTTN, FDXR, PHGDH, LY6D, RAB3IP, DNAJC19, SCIN, H2BC4, CNPY2, SUV39H2, DCPS, FXYD6, LYN, ENAH, LIMD2, TOM1L1, EFHC1, TGFBR3,
PKIB, POP7, STK24, MRFAP1, PLEK2, CTNNA1, ROPN1, MIR147B, CGN, ZNF606, AKR1A1, MUC20, SPACA9, S100A16, TPD52L1, PERP, ITGB4, EFS, AIF1L, RAB35, VAPA, CARTPT, SLC40A1, KCTD3, CTNNAL1,
TFAP2B, CASP3, METRN, ZNF598, HEBP1, GTF2I, TIMELESS, TOPBP1, LRIG1, FOXC1, AGFG1, MCM2, STYX, RPL15, COL4A5, SLC30A8, AR, ZFYVE21, GPATCH1, IQCN, GPRC5C, MRPL43, MUC1, NCAPG, ECHDC3,
DUSP6, ADGRB2, GPX8, STX3, PRKX, KDELR2, MRPL9, TP53TG1, RHBDL2, ACTR3B, ZNF599, RADIL, P2RY2, COL9A3, GARS1, IGFBP2, IFI30, TBC1D12, RETREG2, DNAJC1, CCDC43, INTS9, ATP5PO, RBM8A, RBBP7,
ESR1, CHKA, CD38, ZNF318, ETV6, AGO4, TNFRSF21, PXDNL, PRIM2, ANLN, SAR1A, RAB13, PDCD1, PLAC8, WSB2, TCEAL4, DBN1, NFE2L3, ATXN10, TRH, SCPEP1, CCNB2, ITPRID2, PDCD5, SUMO2,
ATF7IP2, CLNS1A, CKS2, MMP7, NREP, PCM1, PITPNC1, EIF3M, POLR2H, ELAPOR1, EFTUD2, RAB11FIP4, SERPINB5, ARF1, RNF10, CD3D, NHERF1, MTERF3, CALCA, MUM1, CPPED1, CATSPERZ, FNTB, TIMM9, FN3KRP,
SAE1, DRC9, MRPL27, RRAGA, ATP6AP1, COX20, SSR4, RAD52, S100A14, CCNE1, EZH2, DESI2, CENPM, YIF1B, CYRIB, CELSR1, PER2, DEK, LCE1B, CYP2A13, OGFRL1, TSG101, POLB, RIDA, CNP,
APOBEC3B, SLC27A2, NLRP2, ENY2, RGS10, FGF13, ASB9, BMP7, BRI3BP, AKIRIN2, RPS4Y1, TM4SF18, UBN1, H2AZ1, C8orf34, CBR3, TCF3, TMEM131L, PTS, THNSL2, RBX1, KRABD1, CA8, LNX1, C4A,
COX6A1, HMBOX1, KLK7, AMZ2, LLPH, GPSM1, DNAJC15, SOX4, CHST2, WDR26, GBA1, FAM171A1, PDXK, SEMA3B, ICMT, ATL2, DTL, NINL, CSTB, HOXA5, MAL2, NANS, CREB3L4, IDH2, HDAC4,
CHCHD5, ACAT1, GPT2, UGGT1, NDC80, PRR13, MCM3, BRI3, CORT, ARL6IP1, BEX2, IGBP1, SIGLEC12, KCNC2, HAUS8, LFNG, MRPS14, PYCARD, NAA38, PSMB1, SNRPD1, MSH3, TRIP6, CGNL1, SNPH,
TCAP, PTRH2, LRP8, AMPD2, HIKESHI, CYC1, VAV1, ZNF649, GAMT, EXT2, MAEL, HIPK2, REG1A, TMEM121, CTPS1, PHOSPHO2, ACOT2, MFGE8, PEX1, CLGN, BFSP1, MTMR2, TMEM45B, SDCCAG8, KDM5A,
ATP2C2, CRYBB2, CBR4, TFF3, SYCP2, GKAP1, P2RX1, KAT6A, PPIL1, WWP1, ZNF547, YBX3, MSMB, TMEM126A, TMA7, MAGEA4, IRF9, FAM3B, ZNF462, TOB1, PRKACB, FUCA1, SMAD2, CSRP2, CETN3,
ATP5IF1, AK3, RARRES1, ENOX1, PNPLA3, CEBPG, SREBF1, OFD1, CXXC4, HDAC2, ARMCX2, PBX3, UCHL1, HOXB7, CLDN8, PDXDC1, RBM47, ETFA, NDE1, CENPU, MIS18A, PXMP2, CCNH, SYTL2, TTC12,
KATNAL2, ZNF7, SPATA20, EAF2, JPT1, TOP2B, TYMS, ST6GALNAC2, KIRREL3, BZW1, COL27A1, RAB11FIP1, OCIAD2, CDV3, NSA2, CPEB3, RRM2, HTATIP2, CTSV, NCEH1, ADPRHL1, OSR2, PHB2, GABARAPL2, HOXB2,
YBX2, PAGR1, CFAP69, CERS2, CYB561, ARPC1B, CSE1L, IQCE, NUDT5, C8orf33, NME1, ZDHHC14, RAB4B, CORO6, XBP1, BOC, CMC2, MMP1, VCX3A, SLC25A4, TMEM186, POPDC2, H2AC19, EIF4A3, BUD13,
TSPAN12, PRKCB, CD58, SLC22A23, NIBAN1, INTS4, SH3BGRL, SOD2, RACGAP1, PLA2G4B, ZFTRAF1, MTCH1, MAGEA2, IGLL1, NFIB, TSPAN9, PRR15L, ZBED3, SMPD3, NPY, RNF7, TNFRSF17, DUSP4, QPRT, PROSER1,
PAXIP1, SCRIB, PCNA, WNT6, GALNT2, NAV2, NPDC1, ACSS3, SALL2, MRPS15, LAMA3, SEMA3C, CNTNAP2, SLC5A6, ASS1, KRT6B, FAM120A, BAMBI, AHNAK, TCEAL3, GLG1, CSRP1, TSPAN13, IDS, QDPR,
WWP2, IL17B, LTB, AKR7A3, COX6C, RPL36, PDIA4, STARD3NL, STARD7, CPAMD8, CDKN2A, HEATR1, BIVM, DHRS7, MRPL48, AHR, NCS1, TTLL4, LETMD1, ECHDC1, KRTAP3-3, FAM117A, CLDN4, CPB1, IFIT5,
CEP68, RCAN1, MREG, NPEPPS, HDC, SNORA27, NPY1R, CHI3L1, FEM1B, CKLF-CMTM1, RPF2, PBK, SERINC4, DVL1, PPP1R3C, SIT1, PEG10, H2AZ2, PADI2, ISCA2, CX3CL1, PNMA3, SNORD35A, FRA10AC1, INHBB,
PISD, HNRNPDL, FOXP1, TMEM132A, TNIK, CASP1, NXNL2, RNF216, CLEC18B, FIRRM, MAD2L1, FAM3C2P, FUT8, TARS1, RPL18AP3, TMEM205, QSOX1, SRSF6, BIRC5, PPIF, PCLAF, NEK2, RAD51, CLIP4, SMCHD1,
NME2, SLC39A4, SKIC8, ASF1A, GRB14, SLC27A5, PIM2, NRIP1, IQGAP2, GINS3, TOMM6, SEC61G, CYB5D2, XYLT2, FBXL20, MYBL1, NKAIN1, KLK6, FBRS, AGTR1, TSPAN31, HSF1, S100A11, GSC, ACSL3,
SKP1, HNRNPA3, CDT1, ATP6V1G1, TRIM24, TRNAU1AP, CBR1, VPS37B, KCND2, PTPRF, DDX17, SEM1, JAKMIP1, TBCA, ATP6V0A4, ISG15, H1-0, BTG3, SCCPDH, RNF115, SYNGR1, TMSB10, INTS8, PSMD3, ZSCAN18,
DBNDD2, TENT4B, PGM1, BACE2, CLDN3, PPOX, NUCB2, IGHV1-2, WNT3, PSMA7, AAGAB, ACOX3, RPL11, HEATR3, JCHAIN, CAND2, CLIC6, AKAP1, DTYMK, GSDMB, HOXB6, PGCKA1, NME3, COX14, SMIM19,
F9, ATP5MC1, GRB7, CP, FAR2, RAB27A, GSTK1, C5orf46, S1PR2, SLC24A3, ERAP2, MAGEA12, DIRC1, FABP7, SNRPG, ZNF165, SLC41A3, NEK6, CLTC, PCDHB11, LSM1, ATP2B1, CTBP2, KCNS3, MARCO,
NINJ1, HAUS4, MYB, FAAH2, IFI6, MFSD12, RCC1, TRMT1, BSPRY, RRM1, RPL13, TRAPPC4, CDCA7, PRPSAP1, BUB1, ATOSA, CARD14, HEATR6, FAM216A, RNFT2, SQOR, GUSBP3, FAM107B, TBL1XR1, BAG1,
TMEM14A, DCPH1, GALNT7, SERP1, MYO6, NOLC1, KLHDC7B, RAD17, BTF3, SERPINA5, DDX39A, BRCA1, TSPO, PKMYT1, AVL9, RELB, HOXA7, H2AC6, CDCA5, VAV3, AGO2, MRPS25, TULP3, GSTA1, CA12,
SQLE, MESP1, TCEAL1, KREMEN2, MTA3, FAM222B, IRF4, ZBTB4, ELL2, CASP7, CCDC88B, MNAT1, ACTA1, C11orf24, EMC8, ID4, SPOPL, ADAM33, CST6, EPOR, ZNF24, BRME1, CDC123, ADRA2C, CFB,
NRAS, SLC25A29, CTNND2, NELL2, PDCD10, IFT46, ISG20, UBE2E3, FANCE, DYNLT2B, IGFALS, FBP1, TMPRSS5, EPHX2, H2BC13, BTN2A2, TATDN1, TP53BP2, MGAT4B, FBXO25, ASS1P2, GTF2F2, PTPRN2, TFF1, KRT37,
PLCB1, FKBP11, SINHCAF, GOLM1, CAMK2N1, FA2H, MORC4, THSD4, UTP25, TMC6, CCDC183, ANXA8L1, TMEM141, TASOR2, EIF4G1, TANC2, PSMA3, COPS7B, MINDY1, AHCYL1, EIF2D, INSM1, GGCT, H2BC6, ANP32A,
PPP2R2D, ADIRF, SMU1, CIRSR, OGFOD3, MS4A1, SNX7, GRHL1, ZNF133, SPMIP5, KLHDC9, ZDHHC13, COQ2, DAPP1, RPL29, MAGEA3, TNFSF4, PTTG1, ZNF587, BMERB1, SELENOW, SLC1A1, RABGAP1L, FADD, VWA1,
APMAP, ATF5, BLVRA, KRT17, LAMB3, NUDCD1, CDKN2D, KNSTRN, MACIR, TTC39A, LDLRAD4, TP53INP1, TLE2, PUM3, RESF1, HOXD3, IL6ST, CALML5, PCDHB16, DBF4, TENT5C, HAGH, GSTT1, STMN1, PRMT2IP,
ASPHD1, IFT88, SOX9, MRPL58, SMR3A, DBI, EMG1, ALG8, CENPE, CAP2, UBE2T, GNB4, GPX7, KIF13B, CCNG2, FHOD1, SYAP1, PRSS12, UGT2B7, TTYH1, ARPC5L, TFCP2L1, VGLL1, MSH2, PRPF18,
COX5A, MRPL45, ILF2, ZNF250, CCDC77, ASH2L, CHAF1B, CGA, SLITRK6, PLAAT1, AGT, PDSS1, IGFLR1, REPS2, ADGRV1, PRNP, PARP1, DUSP23, CPEB4, PARP9, POLR2F, H2BC12, DSP, SNF8, DNALI1,
PPDPF, LAMP5, RAB30, MRPS6, B3GNT5, UBE2Z, COX7A2, GDI2, MAGOHB, CDC6, GDAP1, TTK, PTK6, FANCA, INPP5J, MAP9, SGCE, DCAF13, TTLL12, WDR59, SLC13A3, ECI2, ZFAND6, CTAG2, CEP350,
BIK, WNK1, MACROH2A1, DNPH1, FZD10, TDRD7, PNLIPRP2, UGCG, AGR3, RPL36AL, PSMC5, GAPDH, PIGT, FCRL5, SUGT1, CBLN1, EXOSC9, PPP2R5A, AGR2, CYB5R1, LINC00208, SMIM14, KPNA2, ING2, TRIM2,
CNIH4, SRPK1, C3orf52, TCF7L2, IL23A, BUB3, NOP53, SDR16C5, COL9A1, CD59, NUF2, DNAJC12, MRPS24, NDUFC2, TYW2, ZNF93, KRT18, RPL19, MRPS31, NKX6-2, CAPN6, THYN1, KIT, ENKD1, HCP5,
TCF15, HOXC9, GSK3B, NMI

Study: PMID:16643655
Link: http://genesigdb.org/genesigdb/signaturedetail.jsp?signatureId=16643655-1300GenesList
